Organism: Drosophila melanogaster
Source: FlyBase phenotype annotations (phenotypic class, or the anatomical structure affected)

Genes whose perturbation gives this phenotype (2):
- fu (fused): fu<1> PMID:8482414
- hh (hedgehog): hh<bar3> PMID:8482414

Phenotype: mesothoracic tarsal bristle longitudinal row 3.5
Longitudinal bractless bristle row of the adult tarsi of the mesothoracic leg. It is anterior to row 3, in a posteriodorsal position.
Identifier: FBbt:00004399
Parent terms: is a mesothoracic tarsal bristle longitudinal row
